Gene list: PMC1857267__F2
Species: Homo sapiens
Database: Harmonizome dataset PFOCR Pathway Figure Associations 2023
Description: Altered macrophage differentiation and immune dysfunction in tumor development (Pathway Figure Optical Character Recognition, )
Study: PMC1857267
Link: https://pfocr.wikipathways.org/figures/PMC1857267__F2.html
Set type: pathway

Genes (7):
CEBPB, NOS2, STAT1, STAT3, ARG1, JAK3, STAT6
